PD228207
Homo sapiens, Probes & Drugs

Targets (5):
- ALDH1A1 (aldehyde dehydrogenase 1 family member A1): biochemical pActivity 4.7
- HPGD (15-hydroxyprostaglandin dehydrogenase): biochemical pActivity 4.5
- HTT (huntingtin): biochemical pActivity 4.85
- IMPA1 (inositol monophosphatase 1): biochemical pActivity 4.85
- TSHR (thyroid stimulating hormone receptor): biochemical pActivity 4.5
